Organism: Macaca mulatta
Source: Gene Ontology annotations
Aspect: molecular function
Evidence codes: IBA biological aspect of ancestor; IEA electronic annotation

Genes annotated directly (3):
- SLC28A2 (solute carrier family 28 member 2): enables, IEA
- SLC28A1 (solute carrier family 28 member 1): enables, IBA; IEA
- SLC28A3 (solute carrier family 28 member 3): enables, IBA; IEA

GO term: pyrimidine- and adenosine-specific:sodium symporter activity
Enables the transfer of a solute or solutes from one side of a membrane to the other according to the reaction: (pyrimidine nucleoside or adenosine)(out) + Na+(out) = (pyrimidine nucleoside or adenosine)(in) + Na+(in).
Identifier: GO:0015389
Parent terms: is a purine nucleobase transmembrane transporter activity; is a pyrimidine nucleobase transmembrane transporter activity; is a nucleoside:sodium symporter activity; is a nucleobase:monoatomic cation symporter activity
